immunodeficiency 113
Rattus norvegicus, Alliance of Genome Resources disease annotations

A primary immunodeficiency disease that is characterized by recurrent infections and usually show features of autoimmunity and autoinflammation, such as hemolytic anemia, thrombocytopenia, hepatosplenomegaly, leukocytosis, neutrophilia, and elevated acute phase reactants, and that has material basis in homozygous mutation in the ARPC5 gene on chromosome 1q25.

Identifier: DOID:0051056
Synonyms: IMMUNODEFICIENCY 113 WITH AUTOIMMUNITY AND AUTOINFLAMMATION
Parent terms: is a autosomal recessive disease; is a primary immunodeficiency disease
Evidence codes: IEA electronic annotation

Associated genes (1):
- Arpc5 (actin related protein 2/3 complex, subunit 5): implicated via orthology, IEA based on ARPC5 (Hsa)
